Organism: Homo sapiens
Source: miEAA, miRPathDB Reactome mature

microRNAs (7):
hsa-miR-7848-3p hsa-miR-6759-5p hsa-miR-149-3p hsa-miR-4433a-5p hsa-miR-4529-3p hsa-miR-4520-2-3p hsa-miR-331-3p

microRNA set: Gamma carboxylation hypusine formation and arylsulfatase activation
